ZNF22
Homo sapiens, miEAA, miRTarBase mature

microRNAs (14):
hsa-miR-204-5p hsa-miR-211-5p hsa-miR-4287 hsa-miR-4469 hsa-miR-4659a-3p hsa-miR-4659b-3p hsa-miR-4685-3p hsa-miR-4713-5p hsa-miR-629-3p hsa-miR-6832-3p hsa-miR-6867-3p hsa-miR-6875-3p hsa-miR-7113-3p hsa-miR-942-5p
